# decreased autopod size

Organism: Mus musculus
Source: Mouse Genome Informatics, Mammalian Phenotype annotations of single-gene genotypes

reduced size of the distal elements of the limb of vertebrates

Genes whose perturbation gives this phenotype (4):
- Wnt5a (WNT family member 5A): Wnt5a<tm1Amc>/Wnt5a<tm1Amc> PMID:22377357
- Gas1 (growth arrest specific 1): Gas1<tm1Fan>/Gas1<tm1Fan> PMID:12399319
- Col2a1 (collagen, type II, alpha 1): Col2a1<tm1Prc>/Col2a1<tm1Prc> PMID:7590256
- Rdh10 (retinol dehydrogenase 10 (all-trans)): Rdh10<trex>/Rdh10<trex> PMID:17473173

Further genes annotated to more specific terms (9):
- Nsdhl (NAD(P) dependent steroid dehydrogenase-like)
- Acan (aggrecan)
- Lrp4 (low density lipoprotein receptor-related protein 4)
- Gdf5 (growth differentiation factor 5)
- Slc10a7 (solute carrier family 10 (sodium/bile acid cotransporter family), member 7)
- Hmga2 (high mobility group AT-hook 2)
- Chsy1 (chondroitin sulfate synthase 1)
- Sfrp2 (secreted frizzled-related protein 2)
- Lx (luxate)

Identifier: MP:0014291
Synonyms: reduced autopod size; small autopod
Parent terms: is a abnormal autopod size
Child terms with annotated genes: brachypodia (9)
